ZNF101 (zinc finger protein 101)
Homo sapiens, GTRD 20.06

Method: at least one ChIP-seq meta-cluster of the factor in the promoter, -1000 to +100 bp from the transcription start site

Bound genes (553):
AAAS AARS2 ABHD13 ABHD17A AC002310.2 AC005086.2 AC005393.1 AC011815.1 AC016027.1 AC022146.2 AC069213.1 AC073508.3 AC073896.4 AC084211.1 AC103925.1 AC124067.1 AC135050.5 AC135457.1 AC138904.3 ACACA ACER3 ADA AFF4 AFF4-DT AGMAT
AIDA AL022334.2 AL078604.2 AL356488.2 AL513314.1 AL592431.1 AL627171.1 ALDOA ALG1 ALG10 ALKBH3 ANGEL1 ANGPTL6 AP001178.1 AP1G1 AP1S3 ARHGAP1 ARHGEF12 ARPC1A ARRDC3 ATAD3A ATP6V1D AURKB B3GALT6 B4GAT1
B4GAT1-DT BBLNP1 BET1 BIVM BLOC1S1 BNIP1 BORCS6 BRF2 BROX BRPF1 BTRC C19orf48P C1orf174 C1orf87 CACNB2 CACYBP CAPN9-AS1 CCDC107 CCDC124 CCDC28A CCDC28A-AS1 CCDC59 CCDC6 CCNL1 CD160
CD274 CDC123 CDC42SE1 CDC45 CDCA7P1 CDK11A CDK4 CDK5RAP2 CDKAL1 CEACAM21 CENPL CEP162 CEP44 CGRRF1 CLDN23 CLPP CNEP1R1 COG2 COPS3 COPS7A COQ10A CPEB4 CROCCP3 CSTF2T CSTF3
CSTF3-DT CTNNB1 CUEDC2 CWC25 CXXC1 CYP1B1-AS1 CYTH2 DARS2 DAZAP2 DDX59 DHFR DHRS12 DHTKD1 DIAPH1 DLAT DNAI4 DNAJB12 DNAJC19 DOCK7 DPP9 DRC2 DRC4 DUS2 DYNC2I2 DYNLL1
EEF1B2 EFCAB7 EIF2D EIF2S1 EIF4A2 EMB ENSG00000184220 ENSG00000213187 ENSG00000221753 ENSG00000224032 ENSG00000224647 ENSG00000225522 ENSG00000227775 ENSG00000228191 ENSG00000228274 ENSG00000229291 ENSG00000231304 ENSG00000231856 ENSG00000232879 ENSG00000233200 ENSG00000233825 ENSG00000234336 ENSG00000235647 ENSG00000235819 ENSG00000239523
ENSG00000240052 ENSG00000241057 ENSG00000246250 ENSG00000250299 ENSG00000251670 ENSG00000254929 ENSG00000255864 ENSG00000255966 ENSG00000256582 ENSG00000256837 ENSG00000256861 ENSG00000258311 ENSG00000258957 ENSG00000261332 ENSG00000261459 ENSG00000263809 ENSG00000265883 ENSG00000267140 ENSG00000267321 ENSG00000268889 ENSG00000270876 ENSG00000271269 ENSG00000271900 ENSG00000273432 ENSG00000273988
ENSG00000277502 ENSG00000277599 ENSG00000278050 ENSG00000278144 ENSG00000278883 ENSG00000279095 ENSG00000279220 ENSG00000279691 ENSG00000280202 ENSG00000283189 ENSG00000283352 ENTPD1-AS1 EPC1-AS1 ESPN EVA1C EXD2 EXOSC2 FABP5P3 FAM117A FBXO8 FBXW8 FCHO2 FES FGD5-AS1 FHL1P1
FIRRE FMN2 FNTA FOXJ3 FOXL1 FRA10AC1 FRMD7 FXYD3 GABPB2 GALNTL5 GAPDH GBA1 GDI2 GFM2 GFPT2 GGA1 GIT2 GLG1 GLI3 GNB2 GPS2 GSTCD GTF3C5 GUCD1 GXYLT2
H2AC12 H4C16 HACD2 HAPLN2 HEBP2 HMGB1 HNRNPMP2 HSD11B1L HSPA4 IGSF21 ING1 INO80B INO80B-WBP1 INO80C INTS12 INTS2 IQSEC1 ISLR2 ITGA7 ITGB3BP JAGN1 KAT7 KAT8 KATNB1 KBTBD4
KRR1 KRT18P45 KRT75 KRT8 LACTB2-AS1 LAMA4 LAMP1 LATS1 LEO1 LIG4 LINC00581 LINC00680 LINC01003 LINC01235 LINC01485 LINC01641 LINC01775 LINC02026 LIPA LOC105274304 LOC105370103 LOC105372430 LOC124903956 LOC127814295 LRIF1
LRP12 LSG1 LSM2 LTK LURAP1L-AS1 LUZP1 MAP4K5 MAPK14 MARS1 MB MDH1 MED21 MED29 Metazoa_SRP METTL15 METTL25 MICOS13 MIR3162 MIR3908 MIR3928 MIR4634 MIX23 MKRN2 MLEC MLST8
MPZL3 MROH8 MRPL39 MRPL42 MRPL44 MRPS23 MSH3 MSTO1 MTFMT MTFR2 MTND1P14 MTO1 NAGPA NANOGNB NAPSA NCKAP1L NDUFS1 NDUFS3 NDUFS7 NDUFV1 NDUFV1-DT NEAT1 NELFE NEMF NEURL4
NFKBIB NFYC NICN1 NKAPD1 NLE1 NMRAL2P NOL6 NPAS4 NPAT NR2C2 NRAV NSA2 NUCB1-AS1 NUDCD3 NUDT5 NUF2 NUS1 OGFRL1 OR1X5P PAF1 PAFAH2 PAQR4 PARG PARGP1 PES1
PEX16 PEX26 PFDN1 PHAF1 PHF13 PIGO PIGO-AS1 PIH1D2 PIK3R1 PIN4 PKMYT1 PLA2G15 PLEKHG2 PLP2 PLXDC1 PMM1 PNPT1 POGLUT2 POLR2J4 POLR3C PPP1R12B PPP1R2 PRKAA1 PRR14 PSMB3
PSMB5 PSMB6 PSMD11 PTK2B PTPN2 QSER1 R3HDM2 R3HDM2-DT RAD52 RBM22 RBM28 RBSN REPS1 RFC1 RFTN1 RGS5 RIC8B RMRP RND1 RNF115 RNF185 RNH1 RNU4-62P RNU6-1003P RNU6-1039P
RNU6-1340P RNU6-166P RNU6-386P RNU6-847P RNU6ATAC36P RNU7-27P RORA RPIA RPL13A RPL26 RPL32P27 RPL36 RPL38 RPN2 RPS16 RPS20P17 RRN3P1 RTEL1 RTEL1-TNFRSF6B RUSF1 RUSF1-DT SAMTOR SAR1B SCAF8 SCAMP5
SCARNA2 SCN3B SDAD1P3 SDC4 SDF4 SEC62 SEPHS1 SF3A3 SGO1 SH2B3 SIRT2 SKIC2 SKIDA1 SLC25A28 SLC35D1 SLC6A1 SLC9A1 SLCO5A1 SLCO5A1-AS1 SLFN12 SMARCAD1 SMARCAD1-DT SMARCC2 SMARCE1 SMG5
SMG7 SMG7-AS1 SMG8 SNAP25 SNORA13 SNRPD1 SNRPD3 SOWAHA SOX2-OT SOX9-AS1 SPATS2L SPMIP10 SRFBP1 SSBP1 STAT6 STK10 STMN3 STX4 SUPT5H SUPV3L1 SYCE2 TGFB1 TGS1 THAP1 THG1L
TIMM23 TIMM23B TLCD3B TM9SF4 TMC5-AS1 TMCO1 TMEM101 TMEM68 TMEM79 TMEM94 TMEM98 TNFRSF10B TNFRSF12A TNPO1 TNPO3 TOMM22 TOMM7 TPI1P2 TRAM1 TRIM15 TRIM35 TRPM6 TSEN15 TSFM TTC1
TTLL13 TXNL1 TYK2 TYMS TZMP1 UBE2Q1 UFD1 USO1 USPL1 UTP4 VIRMA VIRMA-DT VPS13B VPS13B-DT VPS33A VPS72 VTA1 WASHC2C WASHC2FP WDPCP WDR62 WDR7 WDR70 WEE2-AS1 WNT8A
WWP2 XKR6 YJU2 Y_RNA Z98941.1 ZBTB26 ZCCHC4 ZDHHC2 ZNF101 ZNF133 ZNF175 ZNF271P ZNF30 ZNF408 ZNF444 ZNF569 ZNF570 ZNF608 ZNF646 ZNF668 ZNF675 ZNF688 ZNF704 ZNF747 ZNF747-DT
ZNF790 ZNF92 ZSCAN30
